# carnitine metabolic process

Organism: Drosophila melanogaster
Source: Gene Ontology annotations
Aspect: biological process
Evidence codes: IBA biological aspect of ancestor

The chemical reactions and pathways involving carnitine (hydroxy-trimethyl aminobutyric acid), a compound that participates in the transfer of acyl groups across the inner mitochondrial membrane.

Genes annotated directly (1):
- whd (withered): involved in, IBA

Further genes annotated to more specific terms (9):
CG5265, CG5122, CG5321, CG14630, Tmlh, CG10814, CG10184, CRAT, Shmt

Identifier: GO:0009437
Synonyms: carnitine metabolism; vitamin Bt metabolic process; vitamin Bt metabolism
Parent terms: is a amino-acid betaine metabolic process
Child terms with annotated genes: carnitine metabolic process, CoA-linked (3); carnitine biosynthetic process (6)
